Gene set: Mesenchymal cell:Bone Marrow
Species: Homo sapiens
Database: Enrichr library CellMarker Augmented 2021
Set type: marker genes of a cell type
Resource: http://biocc.hrbmu.edu.cn/CellMarker/

Genes (97):
- ADAMTS12 (ADAM metallopeptidase with thrombospondin type 1 motif 12)
- ADAMTSL1 (ADAMTS like 1)
- ADGRL4 (adhesion G protein-coupled receptor L4)
- AMOTL2 (angiomotin like 2)
- ANGPTL2 (angiopoietin like 2)
- ANTXR1 (ANTXR cell adhesion molecule 1)
- ARSJ (arylsulfatase family member J)
- AXL (AXL receptor tyrosine kinase)
- BGN (biglycan)
- C1QTNF5 (C1q and TNF related 5)
- C1R (complement C1r)
- C1S (complement C1s)
- CALD1 (caldesmon 1)
- CAV1 (caveolin 1)
- CCDC80 (coiled-coil domain containing 80)
- CDH11 (cadherin 11)
- CLMP (CXADR like cell adhesion molecule)
- CNN3 (calponin 3)
- COL12A1 (collagen type XII alpha 1 chain)
- COL16A1 (collagen type XVI alpha 1 chain)
- COL1A1 (collagen type I alpha 1 chain)
- COL1A2 (collagen type I alpha 2 chain)
- COL3A1 (collagen type III alpha 1 chain)
- COL4A1 (collagen type IV alpha 1 chain)
- COL4A2 (collagen type IV alpha 2 chain)
- COL5A1 (collagen type V alpha 1 chain)
- COL5A2 (collagen type V alpha 2 chain)
- COL6A1 (collagen type VI alpha 1 chain)
- CRIM1 (cysteine rich transmembrane BMP regulator 1)
- DDR2 (discoidin domain receptor tyrosine kinase 2)
- DKK3 (dickkopf Wnt signaling pathway inhibitor 3)
- EDIL3 (EGF like and discoidin domains 3)
- EDNRA (endothelin receptor type A)
- EFEMP1 (EGF-like fibulin extracellular matrix protein 1)
- EGFR (epidermal growth factor receptor)
- EHD2 (EH domain containing 2)
- FAP (fibroblast activation protein alpha)
- FAT4 (FAT atypical cadherin 4)
- FBN1 (fibrillin 1)
- FBXL7 (F-box and leucine rich repeat protein 7)
- FGF1 (fibroblast growth factor 1)
- FIBIN (fin bud initiation factor homolog)
- FN1 (fibronectin 1)
- FRMD6 (FERM domain containing 6)
- FSTL1 (follistatin like 1)
- GJA1 (gap junction protein alpha 1)
- HTRA1 (HtrA serine peptidase 1)
- IGFBP3 (insulin like growth factor binding protein 3)
- IGFBP6 (insulin like growth factor binding protein 6)
- ISLR (immunoglobulin superfamily containing leucine rich repeat)
- ITGBL1 (integrin subunit beta like 1)
- LAMA2 (laminin subunit alpha 2)
- LAMA4 (laminin subunit alpha 4)
- LAMB1 (laminin subunit beta 1)
- LOX (lysyl oxidase)
- LOXL2 (lysyl oxidase like 2)
- LTBP2 (latent transforming growth factor beta binding protein 2)
- LUM (lumican)
- MEDAG (mesenteric estrogen dependent adipogenesis)
- MMP2 (matrix metallopeptidase 2)
- MRGPRF (MAS related GPR family member F)
- MXRA5 (matrix remodeling associated 5)
- NNMT (nicotinamide N-methyltransferase)
- NT5E (5'-nucleotidase ecto)
- NTM (neurotrimin)
- NTN4 (netrin 4)
- OSMR (oncostatin M receptor)
- PAMR1 (peptidase domain containing associated with muscle regeneration 1)
- PAPPA (pappalysin 1)
- PARVA (parvin alpha)
- PCDH18 (protocadherin 18)
- PDGFRA (platelet derived growth factor receptor alpha)
- PDGFRB (platelet derived growth factor receptor beta)
- PLAT (plasminogen activator, tissue type)
- PLSCR4 (phospholipid scramblase 4)
- POSTN (periostin)
- PPP1R3C (protein phosphatase 1 regulatory subunit 3C)
- PRICKLE2 (prickle planar cell polarity protein 2)
- PRRX1 (paired related homeobox 1)
- PTN (pleiotrophin)
- RGS4 (regulator of G protein signaling 4)
- RND3 (Rho family GTPase 3)
- SCARA3 (scavenger receptor class A member 3)
- SERPINE1 (serpin family E member 1)
- SERPINE2 (serpin family E member 2)
- SGCB (sarcoglycan beta)
- SGCE (sarcoglycan epsilon)
- SNAI2 (snail family transcriptional repressor 2)
- SRPX (sushi repeat containing protein X-linked)
- SRPX2 (sushi repeat containing protein X-linked 2)
- SYDE1 (synapse defective Rho GTPase activating protein 1)
- SYNPO (synaptopodin)
- THBS2 (thrombospondin 2)
- THY1 (Thy-1 cell surface antigen)
- TMEM47 (transmembrane protein 47)
- TNC (tenascin C)
- VEGFC (vascular endothelial growth factor C)
